CTC-338M12.9
Homo sapiens, miEAA, NPInter mature

microRNAs (5):
hsa-miR-106a-3p, hsa-miR-143-3p, hsa-miR-27b-3p, hsa-miR-4770, hsa-miR-6088
